Organism: Macaca mulatta
Source: Gene Ontology annotations
Aspect: biological process
Evidence codes: IEA electronic annotation

Genes annotated directly (1):
- ABCA5 (ATP binding cassette subfamily A member 5): involved in, IEA

GO term: positive regulation of reverse cholesterol transport
Any process that activates or increases the frequency, rate or extent of reverse cholesterol transport.
Identifier: GO:1903064
Synonyms: up regulation of reverse cholesterol transport; up-regulation of reverse cholesterol transport; upregulation of reverse cholesterol transport
Parent terms: is a positive regulation of cholesterol transport; is a regulation of reverse cholesterol transport
Regulates: positively regulates reverse cholesterol transport
